Disease: autosomal dominant thrombophilia due to protein S deficiency
Species: Homo sapiens
Database: Rat Genome Database disease ontology annotations
Description: A protein S deficiency characterized by reduced serum protein S levels and recurrent venous thrombosis that has material basis in heterozygous mutation in the PROS1 gene on chromosome 3q11.1.
Identifier: DOID:0111900
Synonyms: hereditary thrombophilia due to protein S deficiency, autosomal dominant; THPH5
Parent terms: is a autosomal dominant disease; is a protein S deficiency
Evidence codes: EXP inferred from experiment; IAGP association of genotype and phenotype

Genes annotated directly (4):
- COL2A1 (collagen type II alpha 1 chain): IAGP from ClinVar PMID:20179744
- GGCX (gamma-glutamyl carboxylase): IAGP from ClinVar PMID:25741868
- PROS1 (protein S): EXP from CTD; IAGP from ClinVar; IAGP from OMIM; 19 more
- VWF (von Willebrand factor): IAGP from ClinVar PMID:12649144
